# Leydig cells

Organism: Mus musculus
Source: PanglaoDB
Organ: Reproductive
Germ layer: Mesoderm

Canonical markers (36):
Esrrg, Sult1e1, Gprc6a, Hsd17b3, Lcn2, Ptgds, Aldh1a3, Lhcgr, Igfbp5, Inhba, Prlr, Gas6, Igfbp3, Igf2, Cfd, Ednra, Nos1, Dlk1, Slc9a8, Aldh1a1, Fabp9, Ptch1, Insl3, Gja1, Hsd3b1,
Plaur, Thbs2, Vit, Cyp17a1, Smoc2, Hsd11b2, Adam21, Cyp11a1, Igf1, Star, Pde8a

Other markers (19):
Acsbg1, Kiss1, Rln3, Inha, Ren1, Cyp26b1, Akr1cl, Mlana, Calb2, Rln1, Tac1, Mafb, Dhcr7, Gata4, Cxcl10, Lep, Nr5a2, Cyp19a1, Ass1
